Organism: Macaca mulatta
Source: Gene Ontology annotations
Aspect: biological process
Evidence codes: IEA electronic annotation

Genes annotated directly (1):
- TRIM58 (tripartite motif containing 58): involved in, IEA

GO term: regulation of nuclear migration along microtubule
Any process that modulates the frequency, rate or extent of nuclear migration along microtubule.
Identifier: GO:1902838
Synonyms: regulation of microtubule cytoskeleton-dependent nuclear positioning; regulation of microtubule cytoskeleton-dependent nucleus positioning; regulation of microtubule-dependent nuclear positioning; regulation of microtubule-dependent nucleus positioning; regulation of microtubule-mediated nuclear migration; regulation of nuclear migration, microtubule-mediated
Parent terms: is a regulation of organelle transport along microtubule
Regulates: regulates nuclear migration along microtubule
